# MP_INCREASED_CORE_BODY_TEMPERATURE

Organism: Mus musculus
Source: MSigDB 2026.2.Mm, Mammalian Phenotype Ontology

increased degree of heat natural to the internal center of a living being

Members (13):
Agrp, Bcat2, Ptpn1, Taar1, Tph2, Acot13, Sik3, Nr1d1, Adipoq, Ryr1, Sertad2, Appl1, Lnpep

Exact source: MP:0011016
